# (R)-ZINC-3573

Organism: Homo sapiens
Source: Probes & Drugs

Targets (27):
- BTK (Bruton tyrosine kinase): biochemical pActivity 4.57
- DRD2 (dopamine receptor D2): biochemical pActivity 6.43
- GABRA1 (gamma-aminobutyric acid type A receptor subunit alpha1): biochemical pActivity 5.72
- GABRA2 (gamma-aminobutyric acid type A receptor subunit alpha2): biochemical pActivity 5.72
- GABRA3 (gamma-aminobutyric acid type A receptor subunit alpha3): biochemical pActivity 5.72
- GABRA4 (gamma-aminobutyric acid type A receptor subunit alpha4): biochemical pActivity 5.72
- GABRA5 (gamma-aminobutyric acid type A receptor subunit alpha5): biochemical pActivity 5.72
- GABRA6 (gamma-aminobutyric acid type A receptor subunit alpha6): biochemical pActivity 5.72
- GABRB1 (gamma-aminobutyric acid type A receptor subunit beta1): biochemical pActivity 5.72
- GABRB2 (gamma-aminobutyric acid type A receptor subunit beta2): biochemical pActivity 5.72
- GABRB3 (gamma-aminobutyric acid type A receptor subunit beta3): biochemical pActivity 5.72
- GABRD (gamma-aminobutyric acid type A receptor subunit delta): biochemical pActivity 5.72
- GABRE (gamma-aminobutyric acid type A receptor subunit epsilon): biochemical pActivity 5.72
- GABRG1 (gamma-aminobutyric acid type A receptor subunit gamma1): biochemical pActivity 5.72
- GABRG2 (gamma-aminobutyric acid type A receptor subunit gamma2): biochemical pActivity 5.72
- GABRG3 (gamma-aminobutyric acid type A receptor subunit gamma3): biochemical pActivity 5.72
- GABRP (gamma-aminobutyric acid type A receptor subunit pi): biochemical pActivity 5.72
- GABRQ (gamma-aminobutyric acid type A receptor subunit theta): biochemical pActivity 5.72
- HTR1A (5-hydroxytryptamine receptor 1A): biochemical pActivity 5.8
- HTR1B (5-hydroxytryptamine receptor 1B): biochemical pActivity 5.5
- HTR1D (5-hydroxytryptamine receptor 1D): biochemical pActivity 5.76
- HTR3A (5-hydroxytryptamine receptor 3A): biochemical pActivity 5.54
- HTR6 (5-hydroxytryptamine receptor 6): biochemical pActivity 6.13
- MAPK8 (mitogen-activated protein kinase 8): biochemical pActivity 4.72
- MRGPRX2 (MAS related GPR family member X2): agonist; biochemical pActivity 6.12; cellular pActivity 6.06
- SLC6A3 (solute carrier family 6 member 3): biochemical pActivity 5.96
- TMEM97 (transmembrane protein 97): biochemical pActivity 6.31
